Organism: Mus musculus
Source: Alliance of Genome Resources disease annotations
Evidence codes: IEA electronic annotation

Associated genes (5):
- Bace1 (beta-site APP cleaving enzyme 1): marker via orthology, IEA based on Bace1 (Rno)
- Cct5 (chaperonin containing TCP1 subunit 5): implicated via orthology, IEA based on CCT5 (Dme)
- Cct7 (chaperonin containing TCP1 subunit 7): implicated via orthology, IEA based on CCT7 (Dme)
- Hars1 (histidyl-tRNA synthetase 1): implicated via orthology, IEA based on hars-1 (Cel)
- Hars2 (histidyl-tRNA synthetase 2): implicated via orthology, IEA based on hars-1 (Cel)

Disease: sensory peripheral neuropathy
A neuropathy that involves damage to sensory nerves of the peripheral nervous system.
Identifier: DOID:2491
Synonyms: sensory neuropathy
Parent terms: is a polyneuropathy; is a neuropathy
